Pica
Homo sapiens, Harmonizome dataset CTD Gene-Disease Associations

An appetite for and the persistent ingestion of non-food substances such as clay. In order to diagnose pica, this behavior must have persisted over a period of at least one month. (Human Phenotype Ontology, HP_0011856)

Link: http://ctdbase.org/detail.go?type=disease&acc=MESH:D010842
Set type: disease
Association: gene-disease associations by manual literature curation
Measurement: association by literature curation

Genes (13):
FOS CYP3A4 ABCB1 IL6 BDNF CASP3 CASP1 TAP1 TYMP CEBPB MYC SAT1 TP53
